Gene list: LINC01591
Species: Homo sapiens
Database: Enrichr library lncHUB lncRNA Co-Expression
Set type: genes whose expression correlates most with the named gene across public RNA-seq samples
Resource: https://amp.pharm.mssm.edu/lnchub/

Genes (100):
ADGRA1, AKAIN1, AMPD2, ANKRD60, ARC, BEGAIN, BEX1, BSCL2, CACNA2D3, CALCR, CAMK2B, CDH22, CDK5R2, CELF3, CELF4, CFAP61, CHGA, CHGB, CHRFAM7A, CHRNA3, CHRNA7, CHRNB4, CHST7, CPLX2, CYB561,
DBH, DDC, DGKK, DRD2, DUSP26, DYNC1I1, ECE2, EML5, EPHA8, FAIM2, FAM162B, FAM163A, FAM163B, FEV, GALR1, GATA2, GCH1, GDPD5, GLRA1, HAND2, HCN1, HNRNPUL2-BSCL2, HTATSF1, INSM1, INSRR,
JAKMIP1, KCNG4, KIF26A, MAB21L1, MARCHF11, MDGA1, MYH15, NDRG4, NEUROD4, NT5C1A, NT5DC2, NTRK1, PAK3, PENK, PHOX2A, PHOX2B, PROKR1, PTPRN, RAB3C, RET, RFX6, RGS16, RIMBP2, RUNDC3A, SCG2,
SCG5, SEZ6L2, SHF, SLC18A2, SLC35F3, SLC6A2, SLC6A5, SLC7A14, SST, ST8SIA3, SYP, SYT5, TAGLN3, TBX20, TCEAL6, TERF2IP, TH, TLX2, TMEM179, TMOD1, TSTD2, UNC5A, UNC5B, VWA5B2, ZFYVE27
